# carotene biosynthetic process

Organism: Arabidopsis thaliana
Source: Gene Ontology annotations
Aspect: biological process
Evidence codes: IBA biological aspect of ancestor; IDA direct assay; IEA electronic annotation; IMP mutant phenotype

The chemical reactions and pathways resulting in the formation of carotenes, hydrocarbon carotenoids.

Genes annotated directly (5):
- PSY (PHYTOENE SYNTHASE): involved in, IEA
- ZDS (zeta-carotene desaturase): acts upstream of or within, IDA PMID:9914519 | involved in, IBA
- PDS3 (phytoene desaturase 3): acts upstream of or within, IDA PMID:9914519 | involved in, IEA
- Z-ISO (15-cis-zeta-carotene isomerase): acts upstream of or within, IMP PMID:20335404
- RIF10 (polyribonucleotide nucleotidyltransferase): acts upstream of or within, IMP PMID:16531478

Identifier: GO:0016120
Synonyms: carotene anabolism; carotene biosynthesis; carotene formation; carotene synthesis
Parent terms: is a carotene metabolic process; is a terpene biosynthetic process
Child terms with annotated genes: lycopene biosynthetic process (1)
